TG(22:2(13Z,16Z)/18:0/22:5(7Z,10Z,13Z,16Z,19Z))
Homo sapiens, Harmonizome dataset HMDB Metabolites of Enzymes

Link: http://www.hmdb.ca/metabolites/HMDB54378
Set type: metabolite
Association: protein-metabolite associations by manual literature curation
Measurement: association by literature curation

Genes (34):
APOA1, APOA4, APOA5, APOB, APOC3, APOE, CD36, CEL, CES1, CETP, CPT1A, CPT1B, CPT2, DGAT1, DGAT2, LIPA, LIPC, LIPE, LIPF, LIPG, LPL, MGLL, MOGAT1, MOGAT2, MOGAT3,
MTTP, P4HB, PLB1, PNLIP, PNLIPRP1, PNLIPRP2, PNPLA3, PNPLA4, SLC27A1
